Organism: Xenopus laevis
Source: Xenbase phenotype annotations

Genes whose perturbation gives this phenotype (2):
- adprhl1.L (ADP-ribosylhydrolase like 1 L homeolog): morpholino injection PMID:32726316; CRISPR PMID:32726316
- adprhl1.S (ADP-ribosylhydrolase like 1 S homeolog): morpholino injection PMID:32726316; CRISPR PMID:32726316

Phenotype: abnormal myofibril morphology
Any unspecified morphological anomaly of the myofibril, such as, for example, abnormal shape or colour.
Identifier: XPO:0141284
Synonyms: abnormal morphology of myofibril
